Organism: Saccharomyces cerevisiae
Source: YeastEnrichr library GO Biological Process 2018
Set type: genes annotated to a Gene Ontology biological process

Genes (10):
IST2 VPS74 NTE1 GIS1 TCB1 TCB3 TCB2 SCS2 MDM31 SCS22

Gene list: regulation of phospholipid metabolic process (GO:1903725)
